VPS4A
Homo sapiens, miEAA, miRTarBase mature

microRNAs (47):
- hsa-miR-1290
- hsa-miR-32-3p
- hsa-miR-103a-3p
- hsa-miR-4310
- hsa-miR-16-5p
- hsa-miR-2909
- hsa-miR-7157-5p
- hsa-miR-6824-5p
- hsa-miR-6783-5p
- hsa-miR-6789-5p
- hsa-miR-181a-2-3p
- hsa-miR-15a-5p
- hsa-miR-1224-3p
- hsa-miR-324-3p
- hsa-miR-1260b
- hsa-miR-532-3p
- hsa-miR-4775
- hsa-miR-4758-3p
- hsa-miR-766-5p
- hsa-miR-6876-5p
- hsa-miR-2278
- hsa-miR-424-5p
- hsa-miR-4668-3p
- hsa-miR-6077
- hsa-miR-195-5p
- hsa-miR-7-5p
- hsa-miR-4476
- hsa-miR-4519
- hsa-miR-615-3p
- hsa-miR-876-5p
- hsa-miR-4278
- hsa-miR-15b-5p
- hsa-miR-665
- hsa-miR-6733-3p
- hsa-miR-3189-5p
- hsa-miR-4714-3p
- hsa-miR-497-5p
- hsa-miR-6838-5p
- hsa-miR-5699-5p
- hsa-miR-455-3p
- hsa-miR-3167
- hsa-miR-107
- hsa-miR-8065
- hsa-miR-1260a
- hsa-miR-6499-3p
- hsa-miR-4768-3p
- hsa-miR-6509-3p
